Curated Gene Ontology annotations of one organism
Evidence codes: ISS sequence or structural similarity

CCR6 chemokine receptor binding (molecular function, GO:0031731)
- DEFB1 (Beta-defensin 1): enables, ISS

identical protein binding (molecular function, GO:0042802)
- DEFB1: enables, ISS

calcium-mediated signaling (biological process, GO:0019722)
- DEFB1: involved in, ISS

defense response to Gram-negative bacterium (biological process, GO:0050829)
- DEFB1: involved in, ISS

defense response to Gram-positive bacterium (biological process, GO:0050830)
- DEFB1: involved in, ISS

positive regulation of flagellated sperm motility involved in capacitation (biological process, GO:0060474)
- DEFB1: involved in, ISS

extracellular region (cellular component, GO:0005576)
- DEFB1: located in, ISS

membrane (cellular component, GO:0016020)
- DEFB1: located in, ISS

microvesicle (cellular component, GO:1990742)
- DEFB1: located in, ISS

sperm midpiece (cellular component, GO:0097225)
- DEFB1: located in, ISS

Organism: Allochrocebus preussi
